Organism: Homo sapiens
Source: Rat Genome Database disease ontology annotations
Evidence codes: EXP inferred from experiment; IAGP association of genotype and phenotype

Genes annotated directly (1):
- SLC25A13 (solute carrier family 25 member 13): EXP from CTD PMID:16449956; IAGP from ClinVar; IAGP from OMIM; 10 more

Disease: adult-onset type II citrullinemia
A citrullinemia characterized by the sudden onset of various neuropsychologic symptoms such as disorientation, abnormal behavior, convulsions, and coma due to hyperammonemia that has material basis in homozygous or compound heterozygous mutation in the SLC25A13 gene on chromosome 7q21.
Identifier: DOID:0070342
Synonyms: AACD; Adult-Onset Citrullinemia Type 2; CDAA; citrin deficiency, adolescent- or adult-onset; CTLN2; Late-Onset Citrullinemia
Parent terms: is a Citrullinemia Type 2
